GO term: peptidyl-cysteine S-nitrosylation
Species: Sus scrofa
Database: Gene Ontology annotations
Description: The covalent addition of a nitric oxide (NO) group to the sulphur (S) atom of a cysteine residue in a protein, to form peptidyl-S-nitrosyl-L-cysteine.
Identifier: GO:0018119
Synonyms: protein S-nitrosylation; S-nitrosylation
Parent terms: is a protein nitrosylation
Child terms with annotated genes: peptidyl-cysteine S-trans-nitrosylation (1)
Aspect: biological process
Evidence codes: ISS sequence or structural similarity

Genes annotated directly (1):
- NOS2 (nitric oxide synthase 2): involved in, ISS

Further genes annotated to more specific terms (1):
GAPDH
